Set: Coronary_artery
Species: Homo sapiens
Database: Enrichr library Jensen TISSUES
Set type: genes or proteins expressed in a tissue or cell type
Resource: http://tissues.jensenlab.org/

Genes (29):
- PARP6 (poly(ADP-ribose) polymerase family member 6)
- RUVBL1 (RuvB like AAA ATPase 1)
- EXO5 (exonuclease 5)
- XRCC5 (X-ray repair cross complementing 5)
- PUM1 (pumilio RNA binding family member 1)
- CSTF2T (cleavage stimulation factor subunit 2 tau variant)
- CTNNBL1 (catenin beta like 1)
- OSTF1 (osteoclast stimulating factor 1)
- KCTD10 (potassium channel tetramerization domain containing 10)
- MRPL1 (mitochondrial ribosomal protein L1)
- YIPF5 (Yip1 domain family member 5)
- DCBLD2 (discoidin, CUB and LCCL domain containing 2)
- COQ5 (coenzyme Q5, methyltransferase)
- VIM (vimentin)
- UNC50 (unc-50 inner nuclear membrane RNA binding protein)
- HILPDA (hypoxia inducible lipid droplet associated)
- MMP10 (matrix metallopeptidase 10)
- NME6 (NME/NM23 nucleoside diphosphate kinase 6)
- ABHD18 (abhydrolase domain containing 18)
- PGAP6 (post-GPI attachment to proteins 6)
- NFXL1 (nuclear transcription factor, X-box binding like 1)
- SUMO3 (small ubiquitin like modifier 3)
- MXD3 (MAX dimerization protein 3)
- CD320 (CD320 molecule)
- SPOP (speckle type BTB/POZ protein)
- AKT1S1 (AKT1 substrate 1)
- SSR2 (signal sequence receptor subunit 2)
- DYNC1LI1 (dynein cytoplasmic 1 light intermediate chain 1)
- ARMCX1 (armadillo repeat containing X-linked 1)
